positive regulation of phagocytosis
Bos taurus, Gene Ontology annotations

Any process that activates or increases the frequency, rate or extent of phagocytosis.

Identifier: GO:0050766
Synonyms: up regulation of phagocytosis; up-regulation of phagocytosis; upregulation of phagocytosis
Parent terms: is a positive regulation of endocytosis; is a regulation of phagocytosis
Regulates: positively regulates phagocytosis
Child terms with annotated genes: positive regulation of phagocytosis, engulfment (6); positive regulation of opsonization (3); positive regulation of Fc-gamma receptor signaling pathway involved in phagocytosis (1); positive regulation of apoptotic cell clearance (1)
Aspect: biological process
Evidence codes: IBA biological aspect of ancestor; IEA electronic annotation; IMP mutant phenotype; ISS sequence or structural similarity

Genes annotated directly (4):
- APOA2 (apolipoprotein A2): involved in, ISS; IEA
- IL15 (interleukin 15): involved in, ISS; IEA
- PRL (prolactin): involved in, IMP (occurs in mammary gland epithelial cell; part of defense response to bacterium) PMID:21843629
- CD47 (CD47 molecule): involved in, IEA; IBA

Genes annotated directly: involved in, IEA (11):
CYBA, MERTK, PRKACA, IL2RB, PTPRC, TULP1, CAMK1D, DOCK2, LYAR, STAT3, CLEC7A

Genes annotated directly: involved in, IBA (9):
CL43 CL46 E1BEZ9 FCGR2A FCGR2B MBL1 MBL2 SFTPD SIRPA

Genes annotated directly: involved in, IEA; ISS (4):
AHSG, APOA1, IL2RG, PYCARD

Further genes annotated to more specific terms (8):
- APPL2 (adaptor protein, phosphotyrosine interacting with PH domain and leucine zipper 2)
- COLEC11 (collectin subfamily member 11)
- F2RL1 (F2R like trypsin receptor 1)
- C3 (complement C3)
- NCKAP1L (NCK associated protein 1 like)
- MYO18A (myosin XVIIIA)
- RAB31 (RAB31, member RAS oncogene family)
- TREM2 (triggering receptor expressed on myeloid cells 2)
